SH3 domain binding
Dictyostelium discoideum, Gene Ontology annotations

Binding to a SH3 domain (Src homology 3) of a protein, small protein modules containing approximately 50 amino acid residues found in a great variety of intracellular or membrane-associated proteins.

Identifier: GO:0017124
Parent terms: is a protein domain specific binding
Aspect: molecular function
Evidence codes: IDA direct assay; IEA electronic annotation

Genes annotated directly (2):
- vasP (vasodilator-stimulated phosphoprotein): enables, IEA
- rzpA (RING/leucine zipper protein): enables, IDA PMID:9102307
